# AMO1

Organism: Homo sapiens
Source: Enrichr library DepMap WG CRISPR Screens Broad CellLines 2019
Set type: genes whose CRISPR knockout reduces the fitness of a cancer cell line
Resource: https://depmap.org/

Genes (415):
LAMTOR1, NPIPA5, GOLGA8N, SCO1, TSPOAP1, COX18, MTA2, SPDYC, RIPK3, VOPP1, HMBS, NMNAT1, TADA1, TMEM64, RAB10, DPH5, SLC4A5, GART, ANP32E, CYP4F11, TAF13, H4C15, TAF6L, RNF151, NBPF15,
UBE2K, TSC22D2, ZNF33B, ACLY, TRMT61A, ZNF296, PTMA, ARID1A, RAC3, SUPT7L, BLTP2, GTF2I, BOLA2, H2AC14, TBC1D29P, TCF3, CARM1, UBE2Q1, CHUK, MARCHF6, ARHGAP45, TUBD1, PAGR1, GABPB1, LRP8,
L3MBTL1, PAXIP1, SHE, HCRTR1, CEP68, ACACA, FPGS, CAB39, FLVCR1, PRAMEF20, CRAMP1, PPCDC, RRAGA, SREBF1, CCNL2, EGLN2, OXA1L, UBE2G2, UMPS, IPPK, CCDC43, BPIFB3, IRS1, COP1, YWHAQ,
RANBP1, PI4KB, UGP2, MMP24, BATF3, MED24, NGLY1, FBXW12, GABPB2, C19orf25, YME1L1, MTRNR2L1, DFFB, OGDH, KRTAP5-9, PPFIA4, CHP1, MSRB1, COX16, ELOVL1, VPS39, TIGD1, MARCHF5, GTF2H2, CCDC85B,
PIK3CA, DNAJA1, ITPK1, SPTSSA, H2BC21, CAPN1, HSP90AB1, MAP2K2, H2AC18, NPIPB6, H2BC18, LIPT1, BRD8, IGF1R, GAB2, S100A11, MEF2C, EPC2, FGD5, LINC02875, ADSS2, DNAJB11, CLTB, PIGS, GET4,
HERPUD1, GON4L, CUL7, MTHFD1, FURIN, KPNA2, ATP5MG, LIPT2, LPAR2, UBE4B, BRIP1, RADIL, COMMD8, EXOC2, IDH3A, TRAF2, GPR137, LCMT1, MICOS13, DET1, CTDSP1, ATIC, NPIPB5, SPNS1, CPAMD8,
CFAP65, KMT2D, INO80E, WAPL, SET, TM9SF2, SRD5A3, CDCA3, USE1, ARHGAP1, TPM2, MZF1, NUP37, CCDC106, CWC25, BRAP, APC, GOLGA6L10, UXS1, SUPT20H, KXD1, SP3, FDX1, BLOC1S3, CEP55,
NAMPT, VPS54, ZC3H4, CFAP68, ASPM, LIAS, FBXW11, INO80B, OR2A1, WASHC2C, DDX39A, MED23, USP24, LDB1, GOLGA6L6, TSKU, DPM3, NPM3, VPS52, CSH2, FDFT1, NBPF6, RELB, SLC35B2, CAND1,
PPIAL4G, TLCD1, ABCG1, PEDS1, EPC1, TAF5L, UBE2J2, KHSRP, CD1D, CSDE1, GCSH, DLST, NR2C2, PEX1, SCYL1, DOLPP1, STN1, SYVN1, CCDC87, DHX29, CDRT15P3, RTN3, OR1E2, TAF11, ADAMTS7,
RAB7A, ARID3A, COG7, CMIP, CCND2, AKIRIN1, SCNM1, PRDM1, TSACC, IRS2, LCE1E, UCHL5, DDI2, SAMD4A, KIAA2013, GNA11, ATN1, KLHDC8A, PCDHA4, SH3GL1, ACTR3C, ALG8, SMARCA5, NEK2, GPRIN2,
TEKT2, LCE3A, NAGLU, NFKB1, CAMLG, HAPLN2, ALG3, PTAR1, PPIAL4D, CHKA, CERS2, CPT1A, COMMD7, PLCB3, ARSB, H2AC11, OGA, MUS81, COA6, EP300, VENTX, IRF4, MDM2, ZNF768, OR4A47,
DPM1, SNRPB2, ARMH3, XPR1, KCNJ4, STK11, SOHLH2, TRAPPC2L, RBM15, SYNPO2L, ELOF1, NIPBL, MAP2K7, STIP1, PTCD1, GTF2H5, HYDIN, SPDYE1, LRRC3C, TMEM41B, ATXN2L, CLK2, SLC35F2, ALDH18A1, DMXL1,
IPMK, RFK, TMEM240, BCL9L, IKZF3, UBALD2, FEM1B, MYB, TRIM48, ZNF658, VPS37C, AP3B1, PFAS, CBFB, COX10, IHO1, SLC25A1, ABT1, AP1M1, ETV3, SPTY2D1, PAICS, CPD, AAAS, PPCS,
BTAF1, CEP350, SMUG1, GOLGA6B, NGDN, SPTLC2, KRAS, ASCL5, ACOT12, TAF12, SQLE, TMEM167A, FOXD3, ATP6V0D1, SDF2L1, ABCB10, KBTBD2, ATP2B4, DIXDC1, CNPY2, PMM2, SEC23B, IP6K3, TADA2B, ARID3B,
GPAT4, CAD, IKBKB, PARN, NENF, ALG9, KIF22, TSC2, PEX26, RHOA, KRTCAP2, KCTD10, WASHC3, SYT5, ATF6B, DIPK1A, OAT, SLC3A2, SYT15, AKT2, SEPHS1, PLEKHN1, MEX3A, C4A, GFPT1,
BCCIP, SPRR2G, MTX3, TBP, BNIP3, C19orf67, FAAP20, PPME1, CD2BP2, PDZD7, TRIM49B, ARHGAP11B, CTC1, DERL1, DTHD1, ESPN, RNF103, REX1BD, ZGRF1, OR4N4, WASHC5, ATP2C1, PGM3, DPH2, ALG12,
H2BC10, HIF1AN, POU2AF1, ATXN7L3, NFKB2, SMG8, CERT1, ATP1B3, EAPP, LTB4R2, TNFRSF12A, PCGF2, ZC3H11A, GNPNAT1, AMY2A
